Organism: Drosophila melanogaster
Source: FlyEnrichr library GO Biological Process 2018
Set type: genes annotated to a Gene Ontology biological process

Genes (60):
sna SPARC sog scrib barr insc wal fkh ase twi zip rols crb tor brk baz rib Pvr crn thr vkg tio dpp put shn
Doc2 hbs Doc3 Egfr pim kkv numb ac byn ct Dad tsh sav l(1)sc tkv mbc odd EcR trh pbl Pvf1 Kr fand ecd wg
sc Ras85D da Doc1 hth cad N raw Ubx cv-c

Gene list: Malpighian tubule development (GO:0072002)
